Set: mitochondrial respiratory chain complex i
Species: Homo sapiens
Database: Harmonizome dataset GO Cellular Component Annotations 2015
Description: A protein complex located in the mitochondrial inner membrane that forms part of the mitochondrial respiratory chain. It contains about 25 different polypeptide subunits, including NADH dehydrogenase (ubiquinone), flavin mononucleotide and several different iron-sulfur clusters containing non-heme iron. The iron undergoes oxidation-reduction between Fe(II) and Fe(III), and catalyzes proton translocation linked to the oxidation of NADH by ubiquinone. (Gene Ontology, GO_0005747)
Link: http://amigo.geneontology.org/amigo/term/GO:0005747
Set type: cellular component

Genes (47):
MT-ND5, NDUFS8, NDUFC1, NDUFV3, NDUFA6, MT-ND4L, NDUFB8, NDUFB3, NDUFB9, NDUFA1, MT-ND1, NDUFS2, NDUFA5, NDUFS1, NDUFB2, NDUFB4, NDUFA11, NDUFAF1, NDUFA10, NDUFA13, NDUFA7, NDUFA2, NDUFAB1, NDUFB5, NDUFV2,
MT-ND3, MT-ND2, SNCA, COXFA4, NDUFA3, MT-ND4, NDUFC2, NDUFB11, NDUFB7, NDUFB1, NDUFS3, NDUFA12, NDUFV1, NDUFB6, NDUFA9, NDUFA8, NDUFS4, NDUFS6, PARK7, NDUFS7, NDUFS5, NDUFB10
